# negative regulation of Rho protein signal transduction

Organism: Gallus gallus
Source: Gene Ontology annotations
Aspect: biological process
Evidence codes: IBA biological aspect of ancestor; IEA electronic annotation; ISS sequence or structural similarity

Any process that stops, prevents, or reduces the frequency, rate or extent of Rho protein signal transduction.

Genes annotated directly (6):
- BCL6 (BCL6 transcription repressor): involved in, ISS PMID:15860730
- CCDC125 (coiled-coil domain containing 125): involved in, IBA; IEA
- FLCN (folliculin): involved in, ISS; IEA
- KCTD10 (potassium channel tetramerization domain containing 10): involved in, IBA
- RIPOR2 (RHO family interacting cell polarization regulator 2): involved in, ISS
- TNFAIP1 (TNF alpha induced protein 1): involved in, ISS; IBA

Genes annotated directly: involved in, IEA (7):
DLC1 KANK1 CHORDC1 SCAI MYOC CUL3 LOC101749378

Identifier: GO:0035024
Synonyms: down regulation of Rho protein signal transduction; down-regulation of Rho protein signal transduction; downregulation of Rho protein signal transduction
Parent terms: is a regulation of Rho protein signal transduction; is a negative regulation of small GTPase mediated signal transduction
Regulates: negatively regulates Rho protein signal transduction
